Relations of Homo sapiens IQANK1 in curated interaction databases, through Pathway Commons

IQANK1 interacts with ACE (IntAct) [PMID 24502978]; ACOT7 (IntAct) [PMID 24502978]; ACSBG1 (IntAct) [PMID 24502978]; AHSA1 (IntAct) [PMID 24502978]; ATAD2 (IntAct) [PMID 24502978]; CD247 (IntAct) [PMID 24502978]; CFLAR (IntAct) [PMID 24502978]; DHX9 (IntAct) [PMID 24502978]; DNASE1L3 (IntAct) [PMID 24502978]; DNHD1 (IntAct) [PMID 24502978]; EEF1G (IntAct) [PMID 24502978]; EIF5A (IntAct) [PMID 24502978]; EWSR1 (IntAct) [PMID 24502978]; H2AZ2 (IntAct) [PMID 24502978]; H4C1 (IntAct) [PMID 24502978]; H4C11 (IntAct) [PMID 24502978]; H4C12 (IntAct) [PMID 24502978]; H4C13 (IntAct) [PMID 24502978]; H4C14 (IntAct) [PMID 24502978]; H4C15 (IntAct) [PMID 24502978]; H4C16 (IntAct) [PMID 24502978]; H4C2 (IntAct) [PMID 24502978]; H4C3 (IntAct) [PMID 24502978]; H4C4 (IntAct) [PMID 24502978]; H4C5 (IntAct) [PMID 24502978].
IQANK1 interacts with H4C6 (IntAct) [PMID 24502978]; H4C8 (IntAct) [PMID 24502978]; H4C9 (IntAct) [PMID 24502978]; HNRNPA3 (IntAct) [PMID 24502978]; HNRNPCL2 (IntAct) [PMID 24502978]; HNRNPH1 (IntAct) [PMID 24502978]; HNRNPU (IntAct) [PMID 24502978]; LRPPRC (IntAct) [PMID 24502978]; MACROH2A1 (IntAct) [PMID 24502978]; NAP1L1 (IntAct) [PMID 24502978]; NLGN1 (IntAct) [PMID 24502978]; NOLC1 (IntAct) [PMID 24502978]; NPM1 (IntAct) [PMID 24502978]; NSUN5P2 (IntAct) [PMID 24502978]; NUP205 (IntAct) [PMID 24502978]; PRKDC (IntAct) [PMID 24502978]; PWP2 (IntAct) [PMID 24502978]; RAB1A (IntAct) [PMID 24502978]; RALY (IntAct) [PMID 24502978]; RALYL (IntAct) [PMID 24502978]; RIC1 (IntAct) [PMID 24502978]; RPS27A (IntAct) [PMID 24502978]; SF3B3 (IntAct) [PMID 24502978]; SKOR1 (IntAct) [PMID 24502978]; SLC25A5 (IntAct) [PMID 24502978].
IQANK1 interacts with TMF1 (IntAct) [PMID 24502978].